Organism: Caenorhabditis elegans
Source: WormBase anatomy annotations

Genes expressed here (1):
- unc-45 (UNC-45/Cro1/She4 central domain-containing protein): WBPaper00003891

Structure: anterior inner longitudinal muscle left
Anterior inner longitudinal male muscle
Identifier: WBbt:0003790
Parent terms: is a inner longitudinal muscle
